Organism: Mus musculus
Source: Gene Ontology annotations
Aspect: biological process
Evidence codes: IEA electronic annotation; IMP mutant phenotype; ISO sequence orthology; ISS sequence or structural similarity

Genes annotated directly (4):
- Mettl18 (methyltransferase like 18): involved in, ISS; IEA; ISO
- Usp36 (ubiquitin specific peptidase 36): involved in, IMP PMID:29273634; ISS; IEA; ISO
- Nucleolin (nucleolin multifunctional protein): involved in, ISO
- Ythdf2 (YTH N6-methyladenosine RNA binding protein 2): involved in, ISS; IEA; ISO

Further genes annotated to more specific terms (12):
- Riok1 (RIO kinase 1)
- Nudt16 (nudix hydrolase 16)
- Utp15 (UTP15 small subunit processome component)
- Wdr43 (WD repeat domain 43)
- Sirt7 (sirtuin 7)
- Heatr1 (HEAT repeat containing 1)
- Wdr75 (WD repeat domain 75)
- Riok2 (RIO kinase 2)
- Bud23
- Trmt112 (tRNA methyltransferase 11-2)
- Dimt1
- Kat2b (K(lysine) acetyltransferase 2B)

GO term: regulation of rRNA processing
Any process that modulates the frequency, rate or extent of rRNA processing.
Identifier: GO:2000232
Parent terms: is a regulation of gene expression; is a regulation of RNA metabolic process
Regulates: regulates rRNA processing
Child terms with annotated genes: negative regulation of rRNA processing (2); positive regulation of rRNA processing (10)
